Organism: Homo sapiens
Source: Enrichr library Rare Diseases AutoRIF Gene Lists
Set type: genes associated with a disease
Resource: https://amp.pharm.mssm.edu/geneshot/

Genes (65):
- ACE (angiotensin I converting enzyme)
- ANG (angiogenin)
- ARHGEF1 (Rho guanine nucleotide exchange factor 1)
- ARMC5 (armadillo repeat containing 5)
- ATF2 (activating transcription factor 2)
- ATP1A1 (ATPase Na+/K+ transporting subunit alpha 1)
- ATP2B3 (ATPase plasma membrane Ca2+ transporting 3)
- BSND (barttin CLCNK type accessory subunit beta)
- CA2 (carbonic anhydrase 2)
- CACNA1D (calcium voltage-gated channel subunit alpha1 D)
- CACNA1H (calcium voltage-gated channel subunit alpha1 H)
- CASR (calcium sensing receptor)
- CAV3 (caveolin 3)
- CBS (cystathionine beta-synthase)
- CLC (Charcot-Leyden crystal galectin)
- CLCN2 (chloride voltage-gated channel 2)
- CLCNKA (chloride voltage-gated channel Ka)
- CLCNKB (chloride voltage-gated channel Kb)
- CTNNB1 (catenin beta 1)
- CYP11B1 (cytochrome P450 family 11 subfamily B member 1)
- CYP11B2 (cytochrome P450 family 11 subfamily B member 2)
- CYP17A1 (cytochrome P450 family 17 subfamily A member 1)
- DBP (D-box binding PAR bZIP transcription factor)
- DCT (dopachrome tautomerase)
- FH (fumarate hydratase)
- GNA12 (G protein subunit alpha 12)
- HSD11B2 (hydroxysteroid 11-beta dehydrogenase 2)
- KCNJ1 (potassium inwardly rectifying channel subfamily J member 1)
- KCNJ5 (potassium inwardly rectifying channel subfamily J member 5)
- LMNA (lamin A/C)
- MAL (mal, T cell differentiation protein (MAL blood group))
- MEN1 (menin 1)
- MSC (musculin)
- NOS3 (nitric oxide synthase 3)
- NPS (neuropeptide S)
- NR4A2 (nuclear receptor subfamily 4 group A member 2)
- OSR1 (odd-skipped related transcription factor 1)
- PAH (phenylalanine hydroxylase)
- PDE11A (phosphodiesterase 11A)
- PDE8B (phosphodiesterase 8B)
- PIP (prolactin induced protein)
- PMS2 (PMS1 homolog 2, mismatch repair system component)
- POMC (proopiomelanocortin)
- PPP1R12A (protein phosphatase 1 regulatory subunit 12A)
- PRKACA (protein kinase cAMP-activated catalytic subunit alpha)
- PRKAR1A (protein kinase cAMP-dependent type I regulatory subunit alpha)
- PTGS1 (prostaglandin-endoperoxide synthase 1)
- PTGS2 (prostaglandin-endoperoxide synthase 2)
- PTH (parathyroid hormone)
- RBAK (RB associated KRAB zinc finger)
- RET (ret proto-oncogene)
- RHO (rhodopsin)
- RHOA (ras homolog family member A)
- SCAMP2 (secretory carrier membrane protein 2)
- SCNN1B (sodium channel epithelial 1 subunit beta)
- SLC12A1 (solute carrier family 12 member 1)
- SLC12A2 (solute carrier family 12 member 2)
- SLC12A3 (solute carrier family 12 member 3)
- SLC34A1 (solute carrier family 34 member 1)
- SLC9A3 (solute carrier family 9 member A3)
- STAR (steroidogenic acute regulatory protein)
- STK39 (serine/threonine kinase 39)
- UMOD (uromodulin)
- URI1 (URI1 prefoldin like chaperone)
- WNK4 (WNK lysine deficient protein kinase 4)

Gene list: Hyperaldosteronism familial type 2
